Organism: Homo sapiens
Source: Probes & Drugs

Targets (4):
- TRPV1 (transient receptor potential cation channel subfamily V member 1): cellular pActivity 5.14
- MGLL (monoglyceride lipase): cellular pActivity 7.07
- TRPA1 (transient receptor potential cation channel subfamily A member 1): cellular pActivity 4.61
- FAAH (fatty acid amide hydrolase): covalent; biochemical pActivity 7.77

Compound: PD139437
